GO term: axoneme assembly
Species: Bos taurus
Database: Gene Ontology annotations
Description: The assembly and organization of an axoneme, the bundle of microtubules and associated proteins that forms the core of cilia (also called flagella) in eukaryotic cells and is responsible for their movements.
Identifier: GO:0035082
Synonyms: ciliary axoneme assembly; cilium axoneme assembly; flagellar axoneme assembly; flagellum axoneme assembly
Parent terms: is a microtubule bundle formation; is a cellular component assembly; part of cilium assembly
Child terms with annotated genes: sperm axoneme assembly (23); radial spoke assembly (1); axonemal dynein complex assembly (32); axonemal central apparatus assembly (3)
Aspect: biological process
Evidence codes: IBA biological aspect of ancestor; IEA electronic annotation; ISS sequence or structural similarity

Genes annotated directly (9):
- CCDC40 (coiled-coil domain 40 molecular ruler complex subunit): involved in, IEA; IBA
- CFAP206 (cilia and flagella associated protein 206): involved in, ISS
- DRC4 (dynein regulatory complex subunit 4): involved in, ISS; IBA
- HOATZ (HOATZ cilia and flagella associated protein): involved in, ISS
- PIERCE1 (piercer of microtubule wall 1): involved in, IEA; ISS
- PIERCE2 (piercer of microtubule wall 2): involved in, IEA; ISS
- RP1 (RP1 axonemal microtubule associated): involved in, IBA; IEA; ISS
- RSPH4A (radial spoke head component 4A): involved in, IBA; IEA
- RSPH9 (radial spoke head component 9): involved in, IEA; IBA

Genes annotated directly: involved in, IBA (7):
- DNAAF1 (dynein axonemal assembly factor 1)
- JHY (junctional cadherin complex regulator)
- LRGUK (leucine rich repeats and guanylate kinase domain containing)
- RP1L1 (RP1 like 1)
- RSPH1 (radial spoke head component 1)
- RSPH6A (radial spoke head 6 homolog A)
- TTLL8 (tubulin tyrosine ligase like 8)

Genes annotated directly: involved in, IEA (9):
CCDC13 CFAP46 DCX DRC1 FOXJ1 IFT56 SPACA9 SPAG16 STK36

Further genes annotated to more specific terms (52):
- DNAAF6 (dynein axonemal assembly factor 6)
- CFAP43 (cilia and flagella associated protein 43)
- LRRC23 (leucine rich repeat containing 23)
- DRC9 (dynein regulatory complex subunit 9)
- CLXN (calaxin)
- CFAP91 (cilia and flagella associated protein 91)
- TTLL1 (TTL family tubulin polyglutamylase complex subunit L1)
- DNAAF10 (dynein axonemal assembly factor 10)
- CFAP58 (cilia and flagella associated protein 58)
- ODAD4 (outer dynein arm docking complex subunit 4)
- ZMYND12 (zinc finger MYND-type containing 12)
- SPICE1 (spindle and centriole associated protein 1)
- ODAD3 (outer dynein arm docking complex subunit 3)
- ODAD1 (outer dynein arm docking complex subunit 1)
- DNAAF8 (dynein axonemal assembly factor 8)
- CCDC63 (coiled-coil domain containing 63)
- DNAAF4 (dynein axonemal assembly factor 4)
- DNAH12 (dynein axonemal heavy chain 12)
- DNAH1 (dynein axonemal heavy chain 1)
- DNAAF5 (dynein axonemal assembly factor 5)
- DAW1 (dynein assembly factor with WD repeats 1)
- CCDC146 (coiled-coil domain containing 146)
- ARMC2 (armadillo repeat containing 2)
- DNAH2 (dynein axonemal heavy chain 2)
- DNAH7 (dynein axonemal heavy chain 7)
- DRC7 (dynein regulatory complex subunit 7)
- SEH1L (SEH1 like nucleoporin)
- DNAL1 (dynein axonemal light chain 1)
- DNAAF11 (dynein axonemal assembly factor 11)
- LRRC61 (leucine rich repeat containing 61)
- DNAI4 (dynein axonemal intermediate chain 4)
- TTC12 (tetratricopeptide repeat domain 12)
- DNAAF2 (dynein axonemal assembly factor 2)
- DNAI2 (dynein axonemal intermediate chain 2)
- ZMYND10 (zinc finger MYND-type containing 10)
- SPEF1 (sperm flagellar 1)
- CFAP157 (cilia and flagella associated protein 157)
- ASB14 (ankyrin repeat and SOCS box containing 14)
- CFAP97D1 (CFAP97 domain containing 1)
- ODAD2 (outer dynein arm docking complex subunit 2)
- DNAAF19 (dynein axonemal assembly factor 19)
- DNAI1 (dynein axonemal intermediate chain 1)
- CCDC39 (coiled-coil domain 39 molecular ruler complex subunit)
- DRC2 (dynein regulatory complex subunit 2)
- DNAH3 (dynein axonemal heavy chain 3)
- MEIG1 (meiosis/spermiogenesis associated 1)
- TPGS1 (tubulin polyglutamylase complex subunit 1)
- SPAG17 (sperm associated antigen 17)
- CFAP20 (cilia and flagella associated protein 20)
- CEP131 (centrosomal protein 131)
- SPEF2 (sperm flagellar 2)
- DNAAF3 (dynein axonemal assembly factor 3)
